# MP_ABNORMAL_KERATINOCYTE_PHYSIOLOGY

Organism: Mus musculus
Source: MSigDB 2026.2.Mm, Mammalian Phenotype Ontology

abnormal function of the cells of the epidermis that produce keratin in the process of differentiating into the dead and fully keratinized cells of the stratum corneum

Members (79):
Dsg3, Sharpin, Fermt1, Itga2, Cst6, Kdf1, Irf6, Adam9, Dsg2, Slurp2, Itih5, Paqr3, Ppm1a, Tuft1, Klf10, Chuk, Relb, Trpv3, Krt9, Ctsl, Ikbkg, Trp63, Shh, Cdkn1a, Cdkn1b,
Itgb4, Prdx1, Itgb1, Slc35e1, Card14, Sgpp1, Itgb3, Trpv4, Lgals7, Tyr, Pkp1, Cdkn2a, Rassf9, Cebpb, Cyld, Lgr4, Aldh3a2, Esr2, Map3k6, Slurp1, Cd151, Il17c, Rhbdf2, Gab1, Tnf,
Mc1r, Dact2, Cmtm4, Smad3, Casp3, Grhl3, Abca12, Slc27a4, Ift27, Lrig1, Trex2, Ilk, Snx11, Plec, Cers3, Ppard, Tincr, Krt14, Il17re, Acer1, Ahr, Ppp1r13l, Clic4, Arl6ip5, Plg,
Il1rn, Krt2, Eppk1, Pkp3

Exact source: MP:0003453
